# Agmatine

Organism: Homo sapiens
Source: Harmonizome dataset DrugBank Drug Targets
Set type: drug
Association: protein-drug associations by manual literature curation
Measurement: association by literature curation

A primary amino compound that has formula C5H14N4. (Chemical Entities of Biological Interest Ontology, CHEBI_17431)

Genes (11):
- SLC22A3 (solute carrier family 22 member 3)
- ASIC3 (acid sensing ion channel subunit 3)
- NISCH (nischarin)
- SLC22A1 (solute carrier family 22 member 1)
- KCNJ1 (potassium inwardly rectifying channel subfamily J member 1)
- ADRA2C (adrenoceptor alpha 2C)
- CHRNA1 (cholinergic receptor nicotinic alpha 1 subunit)
- SLC22A2 (solute carrier family 22 member 2)
- CACNA1B (calcium voltage-gated channel subunit alpha1 B)
- GRIN1 (glutamate ionotropic receptor NMDA type subunit 1)
- SLC7A7 (solute carrier family 7 member 7)

Link: http://www.drugbank.ca/drugs/DB08838
